viral budding via host ESCRT complex (GO:0039702)
Homo sapiens, miEAA, GO Annotations indirect mature

microRNAs (393):
hsa-let-7b-5p, hsa-miR-1-3p, hsa-miR-100-5p, hsa-miR-103a-3p, hsa-miR-106a-5p, hsa-miR-106b-5p, hsa-miR-107, hsa-miR-10a-5p, hsa-miR-10b-5p, hsa-miR-1185-5p, hsa-miR-1199-5p, hsa-miR-1224-3p, hsa-miR-1225-3p, hsa-miR-1228-5p, hsa-miR-1233-3p, hsa-miR-124-3p, hsa-miR-1247-3p, hsa-miR-1249-5p, hsa-miR-1253, hsa-miR-1255a, hsa-miR-1255b-5p, hsa-miR-1256, hsa-miR-125b-5p, hsa-miR-126-5p, hsa-miR-1260a,
hsa-miR-1260b, hsa-miR-1273h-3p, hsa-miR-1273h-5p, hsa-miR-1275, hsa-miR-128-3p, hsa-miR-129-5p, hsa-miR-1290, hsa-miR-1292-3p, hsa-miR-1296-3p, hsa-miR-130a-3p, hsa-miR-130b-3p, hsa-miR-1323, hsa-miR-1324, hsa-miR-133a-3p, hsa-miR-133b, hsa-miR-141-5p, hsa-miR-147a, hsa-miR-148a-3p, hsa-miR-148b-3p, hsa-miR-149-3p, hsa-miR-152-3p, hsa-miR-155-5p, hsa-miR-15a-5p, hsa-miR-15b-5p, hsa-miR-16-1-3p,
hsa-miR-16-5p, hsa-miR-17-5p, hsa-miR-181a-2-3p, hsa-miR-181a-5p, hsa-miR-181b-5p, hsa-miR-181c-5p, hsa-miR-181d-5p, hsa-miR-1825, hsa-miR-1827, hsa-miR-183-3p, hsa-miR-185-3p, hsa-miR-186-5p, hsa-miR-18a-5p, hsa-miR-1915-3p, hsa-miR-194-3p, hsa-miR-195-5p, hsa-miR-19a-3p, hsa-miR-19b-3p, hsa-miR-205-3p, hsa-miR-20a-5p, hsa-miR-20b-5p, hsa-miR-216a-3p, hsa-miR-219a-1-3p, hsa-miR-223-3p, hsa-miR-2278,
hsa-miR-23a-3p, hsa-miR-23b-3p, hsa-miR-2467-3p, hsa-miR-25-3p, hsa-miR-26b-5p, hsa-miR-28-5p, hsa-miR-2909, hsa-miR-296-5p, hsa-miR-298, hsa-miR-301a-3p, hsa-miR-301b-3p, hsa-miR-3065-3p, hsa-miR-30a-3p, hsa-miR-30b-3p, hsa-miR-30c-1-3p, hsa-miR-30c-2-3p, hsa-miR-30d-3p, hsa-miR-30e-3p, hsa-miR-31-3p, hsa-miR-3122, hsa-miR-3139, hsa-miR-3154, hsa-miR-3166, hsa-miR-3167, hsa-miR-3174,
hsa-miR-3175, hsa-miR-3179, hsa-miR-3182, hsa-miR-3189-5p, hsa-miR-3190-5p, hsa-miR-32-3p, hsa-miR-32-5p, hsa-miR-3202, hsa-miR-324-3p, hsa-miR-328-3p, hsa-miR-331-3p, hsa-miR-339-5p, hsa-miR-33a-5p, hsa-miR-340-5p, hsa-miR-34a-5p, hsa-miR-34b-3p, hsa-miR-34c-3p, hsa-miR-34c-5p, hsa-miR-3606-5p, hsa-miR-3613-3p, hsa-miR-3614-5p, hsa-miR-3617-3p, hsa-miR-3622a-3p, hsa-miR-3622b-3p, hsa-miR-363-3p,
hsa-miR-3646, hsa-miR-3652, hsa-miR-3662, hsa-miR-3665, hsa-miR-3666, hsa-miR-367-3p, hsa-miR-3678-3p, hsa-miR-3679-5p, hsa-miR-3681-3p, hsa-miR-3689a-3p, hsa-miR-3689b-3p, hsa-miR-3689c, hsa-miR-3689d, hsa-miR-3691-5p, hsa-miR-371a-5p, hsa-miR-371b-5p, hsa-miR-372-5p, hsa-miR-373-5p, hsa-miR-375-3p, hsa-miR-376b-5p, hsa-miR-376c-5p, hsa-miR-377-5p, hsa-miR-378a-3p, hsa-miR-378b, hsa-miR-378c,
hsa-miR-378d, hsa-miR-378e, hsa-miR-378f, hsa-miR-378h, hsa-miR-378i, hsa-miR-383-3p, hsa-miR-3911, hsa-miR-3912-5p, hsa-miR-3913-5p, hsa-miR-3924, hsa-miR-3926, hsa-miR-3928-3p, hsa-miR-3929, hsa-miR-3934-5p, hsa-miR-3937, hsa-miR-421, hsa-miR-422a, hsa-miR-424-5p, hsa-miR-4262, hsa-miR-4271, hsa-miR-4276, hsa-miR-4278, hsa-miR-4282, hsa-miR-4295, hsa-miR-4303,
hsa-miR-4310, hsa-miR-432-5p, hsa-miR-4421, hsa-miR-4430, hsa-miR-4433a-3p, hsa-miR-4446-5p, hsa-miR-4447, hsa-miR-4449, hsa-miR-4452, hsa-miR-4468, hsa-miR-4472, hsa-miR-4476, hsa-miR-4478, hsa-miR-4487, hsa-miR-4492, hsa-miR-4498, hsa-miR-449a, hsa-miR-449b-5p, hsa-miR-450a-1-3p, hsa-miR-4514, hsa-miR-4519, hsa-miR-4525, hsa-miR-4534, hsa-miR-454-3p, hsa-miR-455-3p,
hsa-miR-4638-3p, hsa-miR-4645-5p, hsa-miR-4649-3p, hsa-miR-4659a-3p, hsa-miR-4659b-3p, hsa-miR-4665-5p, hsa-miR-4668-3p, hsa-miR-4671-3p, hsa-miR-4673, hsa-miR-4676-5p, hsa-miR-4684-5p, hsa-miR-4690-5p, hsa-miR-4692, hsa-miR-4693-3p, hsa-miR-4697-3p, hsa-miR-4698, hsa-miR-4709-5p, hsa-miR-4714-3p, hsa-miR-4722-5p, hsa-miR-4723-5p, hsa-miR-4725-3p, hsa-miR-4728-5p, hsa-miR-4731-5p, hsa-miR-4739, hsa-miR-4747-5p,
hsa-miR-4752, hsa-miR-4755-5p, hsa-miR-4756-3p, hsa-miR-4758-3p, hsa-miR-4768-3p, hsa-miR-4771, hsa-miR-4775, hsa-miR-4778-3p, hsa-miR-4795-3p, hsa-miR-4797-5p, hsa-miR-4802-5p, hsa-miR-483-3p, hsa-miR-484, hsa-miR-485-5p, hsa-miR-488-3p, hsa-miR-493-5p, hsa-miR-497-5p, hsa-miR-5001-5p, hsa-miR-5006-3p, hsa-miR-500a-3p, hsa-miR-500b-3p, hsa-miR-5010-5p, hsa-miR-505-5p, hsa-miR-509-5p, hsa-miR-5094,
hsa-miR-513c-5p, hsa-miR-514b-5p, hsa-miR-5186, hsa-miR-518c-5p, hsa-miR-5196-5p, hsa-miR-519a-3p, hsa-miR-519b-3p, hsa-miR-519c-3p, hsa-miR-519d-3p, hsa-miR-526b-3p, hsa-miR-526b-5p, hsa-miR-532-3p, hsa-miR-541-3p, hsa-miR-544b, hsa-miR-548ae-3p, hsa-miR-548ah-3p, hsa-miR-548aj-3p, hsa-miR-548am-3p, hsa-miR-548aq-3p, hsa-miR-548e-5p, hsa-miR-548j-3p, hsa-miR-548m, hsa-miR-548o-3p, hsa-miR-548s, hsa-miR-548x-3p,
hsa-miR-555, hsa-miR-5582-3p, hsa-miR-5586-3p, hsa-miR-5587-5p, hsa-miR-5681a, hsa-miR-5698, hsa-miR-5699-3p, hsa-miR-5699-5p, hsa-miR-571, hsa-miR-575, hsa-miR-591, hsa-miR-593-3p, hsa-miR-6077, hsa-miR-6086, hsa-miR-6134, hsa-miR-615-3p, hsa-miR-616-5p, hsa-miR-6165, hsa-miR-625-5p, hsa-miR-642a-5p, hsa-miR-644a, hsa-miR-6499-3p, hsa-miR-6500-3p, hsa-miR-6502-3p, hsa-miR-6509-3p,
hsa-miR-6510-5p, hsa-miR-6513-5p, hsa-miR-6515-5p, hsa-miR-6516-5p, hsa-miR-652-3p, hsa-miR-654-5p, hsa-miR-665, hsa-miR-6724-5p, hsa-miR-6730-5p, hsa-miR-6731-5p, hsa-miR-6732-3p, hsa-miR-6733-3p, hsa-miR-6740-3p, hsa-miR-6744-5p, hsa-miR-6746-5p, hsa-miR-6748-3p, hsa-miR-6751-3p, hsa-miR-6760-3p, hsa-miR-6764-5p, hsa-miR-6765-3p, hsa-miR-6770-5p, hsa-miR-6771-3p, hsa-miR-6773-5p, hsa-miR-6777-3p, hsa-miR-6779-5p,
hsa-miR-6780a-3p, hsa-miR-6780a-5p, hsa-miR-6780b-5p, hsa-miR-6783-5p, hsa-miR-6785-5p, hsa-miR-6788-5p, hsa-miR-6789-5p, hsa-miR-6797-5p, hsa-miR-6799-5p, hsa-miR-6804-3p, hsa-miR-6805-5p, hsa-miR-6808-5p, hsa-miR-6818-3p, hsa-miR-6818-5p, hsa-miR-6824-5p, hsa-miR-6825-5p, hsa-miR-6838-5p, hsa-miR-6846-5p, hsa-miR-6847-5p, hsa-miR-6848-5p, hsa-miR-6849-3p, hsa-miR-6851-5p, hsa-miR-6852-5p, hsa-miR-6870-5p, hsa-miR-6876-5p,
hsa-miR-6880-5p, hsa-miR-6881-3p, hsa-miR-6883-5p, hsa-miR-6884-5p, hsa-miR-6893-5p, hsa-miR-6895-3p, hsa-miR-7-5p, hsa-miR-708-5p, hsa-miR-7106-5p, hsa-miR-7109-3p, hsa-miR-7111-3p, hsa-miR-7111-5p, hsa-miR-7152-5p, hsa-miR-7157-5p, hsa-miR-7160-5p, hsa-miR-7162-3p, hsa-miR-744-5p, hsa-miR-7515, hsa-miR-759, hsa-miR-760, hsa-miR-762, hsa-miR-765, hsa-miR-766-5p, hsa-miR-7847-3p, hsa-miR-7850-5p,
hsa-miR-7851-3p, hsa-miR-7854-3p, hsa-miR-7977, hsa-miR-8056, hsa-miR-8064, hsa-miR-8065, hsa-miR-8082, hsa-miR-8085, hsa-miR-876-5p, hsa-miR-877-3p, hsa-miR-887-5p, hsa-miR-888-5p, hsa-miR-9-5p, hsa-miR-92a-3p, hsa-miR-92b-3p, hsa-miR-93-5p, hsa-miR-935, hsa-miR-940
